Gene list: TG(24:0/22:5(7Z,10Z,13Z,16Z,19Z)/20:4(8Z,11Z,14Z,17Z))
Species: Homo sapiens
Database: Harmonizome dataset HMDB Metabolites of Enzymes
Link: http://www.hmdb.ca/metabolites/HMDB47672
Set type: metabolite
Association: protein-metabolite associations by manual literature curation
Measurement: association by literature curation

Genes (34):
LIPF, LIPG, MOGAT2, LIPC, LIPE, PLB1, PNPLA3, PNLIPRP2, APOA1, PNPLA4, MGLL, MTTP, CEL, CPT1B, CD36, MOGAT1, DGAT2, CPT1A, SLC27A1, PNLIP, LIPA, APOB, MOGAT3, CPT2, P4HB,
CES1, APOA5, APOC3, DGAT1, APOA4, LPL, PNLIPRP1, CETP, APOE
